# Itpripl2

Organism: Mus musculus
Source: miEAA, NPInter mature

microRNAs (4):
mmu-miR-205-5p mmu-miR-1904 mmu-miR-877-3p mmu-miR-6240
